GO0016331 morphogenesis of embryonic epithelium
Mus musculus, miEAA, miRWalk GO mature

microRNAs (6):
mmu-miR-362-5p mmu-miR-758-3p mmu-miR-200a-3p mmu-miR-34b-5p mmu-miR-324-3p mmu-miR-9-5p
